microRNA set: protein stearoylation (GO:0140438)
Species: Mus musculus
Database: miEAA, GO Annotations indirect mature

microRNAs (1):
mmu-miR-26a-5p
